# X-linked complicated corpus callosum dysgenesis

Organism: Homo sapiens
Source: Orphanet rare diseases and associated genes

A congenital, X-linked, clinical subtype of L1 syndrome, characterized by variable spastic paraplegia, mild to moderate intellectual disability, and dysplasia, hypoplasia or aplasia of the corpus callosum. In this subtype hydrocephalus, adducted thumbs, or absent speech are not observed.

Associated genes (1):
- L1CAM (L1 cell adhesion molecule): disease-causing germline mutation(s), PMID:20301657

Identifier: ORPHA:1497
Parent terms: is a L1 syndrome
